Organism: Homo sapiens
Source: Harmonizome dataset GeneSigDB Published Gene Signatures
Set type: PubMedID
Association: gene-PubMedID associations by PubMedID of publication reporting gene signature
Measurement: association by data aggregation

Genes (71):
- CCNE1 (cyclin E1)
- HMOX1 (heme oxygenase 1)
- DUSP5 (dual specificity phosphatase 5)
- ADM (adrenomedullin)
- SLC2A5 (solute carrier family 2 member 5)
- VGLL4 (vestigial like family member 4)
- HBEGF (heparin binding EGF like growth factor)
- IER2 (immediate early response 2)
- EIF4G1 (eukaryotic translation initiation factor 4 gamma 1)
- UPP1 (uridine phosphorylase 1)
- CDC6 (cell division cycle 6)
- GLUL (glutamate-ammonia ligase)
- NFKBIA (NFKB inhibitor alpha)
- ETS2 (ETS proto-oncogene 2, transcription factor)
- SQSTM1 (sequestosome 1)
- DUSP4 (dual specificity phosphatase 4)
- NFKBIE (NFKB inhibitor epsilon)
- VLDLR (very low density lipoprotein receptor)
- BTG1 (BTG anti-proliferation factor 1)
- FUS (FUS DNA/RNA binding protein)
- JOSD1 (Josephin domain containing 1)
- RGS1 (regulator of G protein signaling 1)
- S100A13 (S100 calcium binding protein A13)
- JUN (Jun proto-oncogene, AP-1 transcription factor subunit)
- E2F1 (E2F transcription factor 1)
- ATF4 (activating transcription factor 4)
- GRB10 (growth factor receptor bound protein 10)
- EGR2 (early growth response 2)
- INHBA (inhibin subunit beta A)
- FLNB (filamin B)
- RIT1 (Ras like without CAAX 1)
- GCLM (glutamate-cysteine ligase modifier subunit)
- SLC1A5 (solute carrier family 1 member 5)
- TNF (tumor necrosis factor)
- STX3 (syntaxin 3)
- ICAM1 (intercellular adhesion molecule 1)
- SLC2A3 (solute carrier family 2 member 3)
- TNFAIP3 (TNF alpha induced protein 3)
- CBS (cystathionine beta-synthase)
- IER3 (immediate early response 3)
- TM4SF1 (transmembrane 4 L six family member 1)
- GDF15 (growth differentiation factor 15)
- IL1B (interleukin 1 beta)
- MARS1 (methionyl-tRNA synthetase 1)
- NQO1 (NAD(P)H quinone dehydrogenase 1)
- TNFAIP2 (TNF alpha induced protein 2)
- FCAR (Fc alpha receptor)
- CXCL8 (C-X-C motif chemokine ligand 8)
- UNG (uracil DNA glycosylase)
- PIM1 (Pim-1 proto-oncogene, serine/threonine kinase)
- PMAIP1 (phorbol-12-myristate-13-acetate-induced protein 1)
- CDKN1A (cyclin dependent kinase inhibitor 1A)
- OSM (oncostatin M)
- FOSL2 (FOS like 2, AP-1 transcription factor subunit)
- TNFSF9 (TNF superfamily member 9)
- CXCL2 (C-X-C motif chemokine ligand 2)
- EIF5 (eukaryotic translation initiation factor 5)
- NDRG1 (N-myc downstream regulated 1)
- CEBPB (CCAAT enhancer binding protein beta)
- CYTIP (cytohesin 1 interacting protein)
- SLC3A2 (solute carrier family 3 member 2)
- CTH (cystathionine gamma-lyase)
- ATF3 (activating transcription factor 3)
- GSR (glutathione-disulfide reductase)
- BNIP3 (BCL2 interacting protein 3)
- RGS16 (regulator of G protein signaling 16)
- PLIN2 (perilipin 2)
- SLC2A1 (solute carrier family 2 member 1)
- ACSL1 (acyl-CoA synthetase long chain family member 1)
- PGD (phosphogluconate dehydrogenase)
- KYNU (kynureninase)

Set: 16269079-TableS1
Study: PMID:16269079
Link: http://genesigdb.org/genesigdb/signaturedetail.jsp?signatureId=16269079-TableS1
